microRNA set: mir-221
Species: Sus scrofa
Database: miEAA, miRBase Family precursor

microRNAs (2):
- ssc-mir-222
- ssc-mir-221
